microRNA set: BAG6
Species: Homo sapiens
Database: miEAA, miRTarBase mature

microRNAs (15):
hsa-let-7b-5p hsa-miR-1226-3p hsa-miR-16-5p hsa-miR-193b-3p hsa-miR-218-5p hsa-miR-222-3p hsa-miR-331-3p hsa-miR-34a-5p hsa-miR-378a-5p hsa-miR-484 hsa-miR-615-3p hsa-miR-744-5p hsa-miR-760 hsa-miR-92a-3p hsa-miR-92b-3p
